PMC3206266__F3
Homo sapiens, Harmonizome dataset PFOCR Pathway Figure Associations 2024

Androgen biosynthesis in the prostate (Pathway Figure Optical Character Recognition, )

Study: PMC3206266
Link: https://pfocr.wikipathways.org/figures/PMC3206266__F3.html
Set type: pathway
Association: protein-pathway associations extracted from figures in published literature
Measurement: association by literature curation

Genes (8):
- HSD17B6 (hydroxysteroid 17-beta dehydrogenase 6)
- AKR1C2 (aldo-keto reductase family 1 member C2)
- HSD3B1 (hydroxy-delta-5-steroid dehydrogenase, 3 beta- and steroid delta-isomerase 1)
- CYP11A1 (cytochrome P450 family 11 subfamily A member 1)
- AKR1C3 (aldo-keto reductase family 1 member C3)
- CYP17A1 (cytochrome P450 family 17 subfamily A member 1)
- SRD5A1 (steroid 5 alpha-reductase 1)
- AKR1C1 (aldo-keto reductase family 1 member C1)
